Compounds and their targets, Probes & Drugs
Organism: Homo sapiens
Each line gives the genes, then the name.

TP53 (biochemical pActivity 4.95); MAPT (biochemical pActivity 4.9); RORC (biochemical pActivity 4.6) -> PD228764
TP53 (biochemical pActivity 4.95); MAPT (biochemical pActivity 5.4) -> PD227585
TP53 (biochemical pActivity 4.95); MAPT (biochemical pActivity 6.4) -> PD228654
TP53 (biochemical pActivity 4.95); SMN1 (biochemical pActivity 4.95) -> PD229492
TP53 (biochemical pActivity 4.97); THRB (biochemical pActivity 4.7) -> PD231835
TP53 (biochemical pActivity 5.0) -> PK5196
TP53 (biochemical pActivity 5.0) -> PD227115
TP53 (biochemical pActivity 5.0) -> PD228825
TP53 (biochemical pActivity 5.0) -> PD229038
TP53 (biochemical pActivity 5.0) -> PD229499
TP53 (biochemical pActivity 5.0) -> PD230573
TP53 (biochemical pActivity 5.0) -> PD230755
TP53 (biochemical pActivity 5.0) -> PD231663
TP53 (biochemical pActivity 5.0) -> PD231712
TP53 (biochemical pActivity 5.0) -> PD231735
TP53 (biochemical pActivity 5.0) -> PD232677
TP53 (biochemical pActivity 5.0) -> PD233160
TP53 (biochemical pActivity 5.0) -> PD233308
TP53 (biochemical pActivity 5.0) -> PD233487
TP53 (biochemical pActivity 5.0) -> PD233867
TP53 (biochemical pActivity 5.0); FTL (biochemical pActivity 4.3) -> PD233042
TP53 (biochemical pActivity 5.0); FTL (biochemical pActivity 5.0) -> PD233393
TP53 (biochemical pActivity 5.0); IMPA1 (biochemical pActivity 6.95); MAPT (biochemical pActivity 4.78) -> PD228523
TP53 (biochemical pActivity 5.0); LMNA (biochemical pActivity 4.85) -> PD233002
TP53 (biochemical pActivity 5.0); MAPT (biochemical pActivity 4.7); LMNA (biochemical pActivity 8.1) -> PD233698
TP53 (biochemical pActivity 5.0); MAPT (biochemical pActivity 4.8) -> PD230336
TP53 (biochemical pActivity 5.0); MAPT (biochemical pActivity 4.9) -> PD231968
TP53 (biochemical pActivity 5.0); MAPT (biochemical pActivity 5.0); POLB (biochemical pActivity 4.35) -> PD229812
TP53 (biochemical pActivity 5.0); MAPT (biochemical pActivity 5.1); LMNA (biochemical pActivity 4.45) -> PD230669
TP53 (biochemical pActivity 5.0); MAPT (biochemical pActivity 5.55) -> PD229262
TP53 (biochemical pActivity 5.0); MAPT (biochemical pActivity 5.55) -> PD231950
TP53 (biochemical pActivity 5.0); MAPT (biochemical pActivity 6.55) -> PD230193
TP53 (biochemical pActivity 5.0); MAPT (biochemical pActivity 6.75); POLB (biochemical pActivity 4.1) -> PD232351
TP53 (biochemical pActivity 5.0); SMN1 (biochemical pActivity 6.5) -> PD228731
TP53 (biochemical pActivity 5.05) -> PD227409
TP53 (biochemical pActivity 5.05); MAPT (biochemical pActivity 4.6) -> PD227675
TP53 (biochemical pActivity 5.05); NPSR1 (biochemical pActivity 4.9); SMN1 (biochemical pActivity 4.8) -> GI-558732
TP53 (biochemical pActivity 5.05); POLB (biochemical pActivity 6.85); IMPA1 (biochemical pActivity 7.3) -> PD226501
TP53 (biochemical pActivity 5.05); SMN1 (biochemical pActivity 6.1) -> PD226820
TP53 (biochemical pActivity 5.05); TGR (biochemical pActivity 6.25); POLB (biochemical pActivity 4.05) -> PD233054
